Organism: Homo sapiens
Source: miEAA, miRTarBase mature

microRNAs (1):
hsa-miR-142-3p

microRNA set: CRH
